LONRF1
Homo sapiens, miEAA, NPInter precursor

microRNAs (3):
hsa-mir-216b hsa-mir-24-1 hsa-mir-30c-1
